# cellular phosphate ion homeostasis (GO:0030643)

Organism: Danio rerio
Source: FishEnrichr library GO Biological Process GeneRIF Predicted zscore
Set type: genes predicted for the term from their co-expression with genes already linked to it

Genes (69):
ror2, nherf1a, net1, creb3l2, grna, mafba, ifi30a, lyn, fabp2, csad, pitpnaa, sparc, sdc2, tm4sf5, slc16a1b, asah2, fzd2, col10a1a, ifitm5, ybx1, ihhb, ak2, enpp1, tbxta, gspt1l,
ptbp1a, snx5, yap1, ihha, prp, shhb, abcc6a, tm4sf4, pllp, plod1a, arf1, cd2ap, p2rx4a, rasl11b, foxa3, myo1cb, krt8, cyp3a65, bmp3, ajuba, myo1b, igfbp3, dusp6, mthfd1b, mmp14b,
cd36, fzd8a, ush1c, mpeg1.1, apoa4b.1, eaf2, havcr1, mcamb, bmp2a, ptpn6, crabp2a, rgs2, fabp1b.1, shha, mttp, inppl1a, egf, slc7a7, sema3d
